response to actinomycin D
Homo sapiens, Gene Ontology annotations

Any process that results in a change in state or activity of a cell or an organism (in terms of movement, secretion, enzyme production, gene expression, etc.) as a result of an actinomycin D stimulus.

Identifier: GO:0072716
Parent terms: is a response to antibiotic; is a response to nitrogen compound; is a response to oxygen-containing compound
Child terms with annotated genes: cellular response to actinomycin D (1)
Aspect: biological process
Evidence codes: IMP mutant phenotype

Genes annotated directly (1):
- KAT7 (lysine acetyltransferase 7): involved in, IMP PMID:21856198

Further genes annotated to more specific terms (1):
TP53
